Organism: Homo sapiens
Source: miEAA, miRWalk GO mature

microRNAs (36):
- hsa-miR-335-5p
- hsa-miR-18a-3p
- hsa-miR-590-3p
- hsa-miR-125b-5p
- hsa-miR-324-3p
- hsa-miR-92a-3p
- hsa-miR-320a-3p
- hsa-miR-122-5p
- hsa-miR-484
- hsa-miR-127-3p
- hsa-miR-103a-3p
- hsa-miR-148b-3p
- hsa-miR-155-5p
- hsa-miR-331-3p
- hsa-miR-30b-5p
- hsa-miR-21-5p
- hsa-miR-124-3p
- hsa-miR-205-5p
- hsa-miR-24-3p
- hsa-miR-181a-5p
- hsa-miR-339-5p
- hsa-miR-374b-5p
- hsa-miR-499a-5p
- hsa-miR-1-3p
- hsa-miR-128-3p
- hsa-let-7d-5p
- hsa-miR-340-3p
- hsa-miR-9-5p
- hsa-miR-30c-5p
- hsa-miR-16-5p
- hsa-miR-26b-5p
- hsa-miR-1260b
- hsa-miR-218-5p
- hsa-miR-96-5p
- hsa-miR-423-3p
- hsa-miR-10a-5p

microRNA set: GO0048821 erythrocyte development
